18849563-SuppTable3a
Homo sapiens, Harmonizome dataset GeneSigDB Published Gene Signatures

Study: PMID:18849563
Link: http://genesigdb.org/genesigdb/signaturedetail.jsp?signatureId=18849563-SuppTable3a
Set type: PubMedID
Association: gene-PubMedID associations by PubMedID of publication reporting gene signature
Measurement: association by data aggregation

Genes (160):
ABHD6, ADAMDEC1, ADCYAP1, AMIGO2, ANGEL1, ANKRD6, APBB2, APOBEC1, ARHGEF12, ARPC5, ATF7, ATP13A4, ATP6V0A2, ATXN3, AUNIP, BCAP29, BHLHE22, BKGD, BUB1, C1QTNF7, CBLN1, CCDC169, CCDC180, CEP126, CHRNA10,
CHRNB3, CIRBP, CLEC4D, COL10A1, COX11, COX14, CR1, CREBZF, CSPP1, CYP4V2, DAAM1, DDHD2, DEFB119, DEMA1, DLC1, DMAC2L, DNAH10, EFCAB7, EI24, ELAC1, ELP1, EPHA4, ERMP1, FAT3, FBLN7,
FOXP1, GABBR2, GALNTL6, GDPD1, GET4, GKAP1, GOLGA6L1, GOLM2, GPR52, GSTCD, GTF2H2C, H2AJ, HHEX, HNRNPC, HPGD, IFT20, IGHG1, IL24, KANK3, KDM1A, KHDC1, KIF3A, KITLG, KLF8, KLHDC10,
KLHL22, KPNA1, LARP7, LCMT1, LEPROT, LETMD1, LGALS8, LINC00301, LMAN1L, LPAL2, LRP1B, LRP5, LSP1, LTBP4, MASP2, MCUR1, MDS2, MECP2, MIR570, MITF, MR1, MRPS25, MRPS9, MS4A1, MTARC2,
MTERF2, MYT1, NAA35, NAPEPLD, NSMCE4A, NT5C1B, NT5C1B-RDH14, NT5DC4, OSGEPL1, OTX1, PGA5, PHKB, PLEKHH2, PPP3CC, PRTG, PTCH1, PYHIN1, PYROXD1, RARA, RBBP6, RHOT1, RMST, ROBO1, RP9, RUNX1T1,
SEMA6D, SEPHS1, SERF1A, SH3GL3, SHMT1, SLA2, SLC12A3, SLC17A4, SLC2A3, SLC2A5, SLITRK6, SOX4, SPAM1, SRCIN1, SRSF8, TAS2R14, TFAP2D, TLCD5, TMEM150C, TMEM62, TNFSF18, UBTF, WBP4, WFDC10A, YY1,
ZCRB1, ZFP14, ZNF177, ZNF204P, ZNF23, ZNF248, ZNF30, ZNF302, ZNF44, ZNRF1
